# H3K4me3 GM12878 hg19 (part 1 of 2)

Organism: Homo sapiens
Source: Enrichr library ENCODE Histone Modifications 2015
Set type: genes marked by a histone modification in a cell type, from ChIP-seq
Resource: http://genome.ucsc.edu/ENCODE/downloads.html

Genes (3640):
PSMB2, RAB13, SPRED1, JCAD, MTG2, ZSCAN21, UPP1, AADAT, LOC100128398, CTPS1, VNN2, TPI1P2, DYRK3, RNASEH1-DT, LOC340037, C4orf36, RAB3A, C1RL, GOLPH3L, CACNA1B, LOC100507346, SNORD83A, COXFA4L3, TMEM256-PLSCR3, ECHS1,
FAM47E-STBD1, CCDC66, CERS2, FBXW8, STXBP4, SMTN, ZRSR2, SLIRP-OT1, HDHD3, ID2, SMAD6, SPATA7, IFT70B, MAP3K10, C1orf35, SOAT2, LOC284648, IBA57, NIPSNAP3B, METTL1, MNS1, MAIP1, ZNF324B, STK32C, LOC100506013,
REV1, ESYT3, ENKD1, PPP1R3C, TNFSF12-TNFSF13, HECW1, GDF7, ZSCAN23, ZNF677, OSCP1, RAD54L2, NEMP2, DRC2, CUL1, QPCTL, ZNF114, RASSF7, ERMARD, TUBGCP2, FMC1, PRR29, LAPTM4A, SNORD18C, TMX2, CYB5D1,
RBBP6, LOC100302401, PHETA1, CECR7, CFAP68, RNF135, CD93, CENPP, AKAP13, CAPN15, COPS5, RAB33B, ZNF784, TUBB2A, CARMIL3, SLC35E2B, NCSTN, GARS1, ZNF165, PTPN21, SNAR-E, NIPAL1, TIPARP, SPAG1, SP3,
RSPH4A, HIVEP3, SLC35G2, ATP8B3, SLC25A16, SMPD1, LOC642852, JAK1, CCDC157, SERINC5, LRBA, PMS2P1, SLC12A8, SEPTIN3, ZNF787, SRXN1, H1-0, GTF3C4, LSS, LYSMD2, RRM2B, VCL, TET1, PLEKHG1, TSPAN7,
LTBP3, TRAPPC2L, PPP2R5B, PDXDC2P, ZNF391, B4GALT7, PCARE, TENM4, NAF1, MEA1, TBL3, CDYL2, PAIP1, NR2F2, DKK2, RBM27, B9D2, DUSP15, ARL6IP6, ZNF354B, RELB, HES6, SNORD42A, KLRG2, ZNF546,
HECTD4, FKBP14, TFPI, LOC100133315, SPATA32, LOC100507466, TFIP11, TCF24, ARHGAP5-AS1, MIX23, TRIM55, B3GNT4, ZSWIM5, VRK3, STBD1, MIR574, CAPS2, THAP7-AS1, RABL2B, CEP250, ELL3, TBCB, ENTPD3-AS1, MANSC1, EGLN3,
TSNAXIP1, THAP10, LRIG3, RABEP2, DHODH, DIS3, ULBP2, PRKCA, FAM53C, SLC25A4, HSD17B7P2, ZNF433, LOC338651, TEN1-CDK3, LOC729234, GAS6, AMDHD1, SEC23IP, ZNF680, COQ10A, PSMB8, SLC38A1, ARMCX1, SUOX, TGM2,
MIR1470, SNORA63, PIGX, ECE1, DUSP2, FAM185A, FGF14-IT1, PNPLA3, EWSR1, SLC6A6, LOC338799, ZCCHC12, GNG5, HYI, FAS-AS1, PODXL, ISCA2, LOC100128640, RAB3C, RSPH1, SCML4, LOC728613, ZNF697, ARV1, SLC4A1AP,
ZNF845, TXNDC17, CPSF4, PTK2, TMEM52, TWF2, DLX2, LIN7B, ATM, FBRSL1, LOC100130950, MMS19, SURF1, LCORL, LINC00471, USB1, NDUFAF2, RIBC1, LOC728024, RASSF6, C1RL-AS1, LOC100287042, CALM3, BCO1, SPATA33,
GGA1, RRAGC, SKA2, ULK1, MADD, DENND2D, GPC1, LOC100505715, KATNB1, MIR3648-1, TMEM67, ZNF491, ATP6AP2, RANBP1, CD160, VWA2, ZFYVE21, UBE3C, DNAAF9, ATOSB, CD101, TCP11L2, RTEL1, ST6GALNAC3, STX3,
TLCD2, CEP78, PFKFB2, DIPK2A, CCSAP, C1orf115, KHDRBS1, RAD51, ZNF473CR, MRTO4, YOD1, MIR3124, RO60, TP63, CHRNA7, CLYBL, MOGS, TYW1, LIG4, ZNF704, SNORD35A, DPY30, RGMA, SLC16A13, FYN,
WIPF1, LMAN2, PIK3R2, UBE2E3, FAM171A1, SLF2, SLC25A38, VDAC2, MICAL3, METAP1D, STAG3L3, THOC5, RAB1B, UBL5, ONECUT2, CCDC90B, SCNN1G, ATG4C, TAFA2, IKZF2, FBXL19-AS1, LOC100507567, DCHS1, SUSD1, REEP2,
NICOL1, SH3BGRL2, PLEKHG2, GNPAT, CASP10, DEDD2, DRAM1, KPNA3, FLJ90757, DLG1, SNORA69, NR1I2, IGF1R, ZNF576, SNORD59B, CENPL, RPL15, CCNT1, NOD2, P4HA3, CDK8, PTPN11, TOR1B, USP51, BYSL,
GSTM2, SULT1A1, PRTFDC1, CASK, AFG1L, CATSPERE, DZIP1, UBLCP1, ZNF761, COQ5, ACADM, HEATR6, IFI44, GADD45G, FUZ, SLC2A13, GDPD5, CEP97, LOC79015, MCM3AP, ARHGEF17, TUFT1, TRIP13, NIPSNAP1, TUT1,
FAM13A, FAM161A, INGX, MATCAP2, TSPYL1, TMEM255B, FBXL19, KAT6B, WNT4, MGAT4B, ACOT12, CHMP4A, TMEM38A, CTSF, RPL23AP82, LOC643387, LOC439949, ALKBH6, RPUSD4, MRPL4, MIR1184-2, TFPT, LINC02909, FTSJ3, EPHA3,
ZNF763, C3orf70, WASHC2EP, F2RL3, ZNF568, FBXL2, TRAT1, PBLD, SKA3, NDUFA3, EIF4ENIF1, ARL6IP4, UQCC3, H2BC15, SIX4, MEMO1, SLC35A3, MIR2277, H3C6, LOC152225, GPR137, LOC441242, ANKRD13A, SNORA40, ZNF90,
CTHRC1, ZNF335, CACYBP, PLD3, CDC25A, SNORD36A, RTKN2, CCDC117, ST3GAL6, ZDHHC1, ART5, C19orf47, HSD17B7, C18ORF21, DPY19L3, FAM114A1, CSAD, THAP7, ARMC6, POLR2A, DUOXA2, SHISA5, VNN1, DHRS4, PTPDC1,
TPD52, PPP2R2C, NEDD4, P4HA2, RASSF8, ATP5MK, CA13, APBB1, CCDC138, CACNA2D1, H4C2, FZD2, LRRC75B, RPS9, MYD88, CLP1, DLGAP1, PCDHGB5, COQ2, SLC39A10, CLUHP3, AZIN2, HTR2A, DUT, SPTSSA,
LOC100132774, H2BC26, KDM4A, FAM86EP, FBXL9P, SNORA17B, LOC643037, HSF1, DUSP26, SNORA41, SNRPA, RHOC, CA11, DOLK, RFX7, CNTRL, TPM2, PLEKHA7, GPR176, ODAPH, SMIM20, RALY, MRPL20, LOC284215, CDC42BPA,
PTGR3, NARF, MIR3661, CASP8AP2, MBLAC2, TNFSF8, ORAI1, ADGRA3, G6PD, SLC35D3, TTC23, RHOB, DGCR8, C8orf58, ZNF79, TEX19, TERF1, BACE1, NCAPD2, JRKL, LOC100506686, FAABTP, EFNA1, GLI3, PRKAR2A,
ZDHHC14, NCF2, EPCIP, NSUN5P1, STK36, ARVCF, ZNF646, PIP5KL1, EPC2, FCF1, TMEM158, SNORD86, SCAND3, SLC25A5-AS1, GEMIN8P4, GLIPR2, TIMM17B, ZNF815P, ZNF414, ARPC4-TTLL3, NEK6, CORO1A, ZNF22-AS1, CFAP184, THOC6,
TTLL9, IKZF1, PRRT1, ANKRD20A5P, IRF1, ADIPOR1, FN1, CCDC169, ADAMDEC1, LOC151174, GFRA3, TBXT, LOC440600, MIR762, PANK2, NRM, ETNPPL, PPP1R3G, WNT2, LRAT, LCOR, JOSD1, COPS8, BMS1P4, CCZ1B,
GPA33, ISY1-RAB43, TOP1, MYO19, C19orf48P, LOC100130451, EFCAB10, EPM2A, CD96, TMEM208, SNORD4A, EMC6, PIAS3, SYNM, TAL2, KIAA0319, TRNP1, HCAR3, ALG9, AK1, KIAA1328, SNORA48, FAM90A1, TSSK3, BCL10,
KRTCAP2, CDK13, PIEZO1, CCDC61, GLT8D1, DELE1, PRPF6, HBD, NOS1AP, PCLO, ITGB5, COQ7, NAA38, ZFP90, HGF, ATRNL1, ARIH2, ZNF786, ZNF641, CMTM6, SNORD18B, SQSTM1, SPRY3, SDC3, LOC155060,
SRRM2, TSKU, CARD10, MGC16275, TMX2-CTNND1, KREMEN1, REXO4, ITGA5, CCDC181, HTR7, LOC100131434, INO80D, XAB2, TRMT10A, SNORA13, PGM5P2, ENPP2, FAM76B, GIPC1, CATSPER2P1, ECHDC1, ZNF771, ARHGEF28, NARS1, TRAPPC2B,
DHRS12, USP2, LRRC42, FGF8, SEMA3A, CCDC88B, P2RY11, NR2C2, ROR1, ZBTB6, TCP11L1, HIVEP1, SOWAHD, GKAP1, JAZF1, TMEM267, TBC1D9B, CCDC22, BMP3, ECPAS, PAFAH1B2, ADAP1, KCNG1, SEC16A, SNORD65,
NEURL1, CDKL3, PPP2R3B, HS6ST3, DNAJC27-AS1, IRAK2, ELOVL6, EPS8, IL18R1, DDX51, SPOCK3, DHRS7B, ZXDA, GNPDA1, DNAAF11, ZNF140, SHC2, SNORA37, SLC39A13, GHR, COX20, MICU3, GTF2A1, MIR21, LBH,
SPAG4, REEP1, CNNM2, LOC220729, MPDU1, ERAP1, IFNA6, KLHL32, MARVELD1, LOC401463, DRC4, ZBED8, ABCG1, PDCD6, RNU6ATAC, SNORD21, LOC400940, LOC100507582, FHL3, COIL, SNORD30, ANKFY1, MANEA, WWTR1-AS1, TMEM232,
ZNF575, LRGUK, CCDC15, ZDHHC12, EIF2B5, MDGA1, SNORD17, GSTM4, NOP14-AS1, AS3MT, WDR77, PLEKHB2, CPLANE2, GRIN2A, MAPRE3, PCBD2, HNRNPLL, POLR2J3, DSCR9, MAF, IL5RA, PDCD10, CKAP5, PCDHGB3, NAPSA,
LOC100271836, CTNS, LEMD3, MBLAC1, RPS19, EMX1, MBD3, RNPS1, FCHSD1, MAB21L3, RAB40C, ZNF664, ZNF664-FAM101A, PTP4A1, SELENON, ZCCHC18, YWHAQ, IKBKE, COL4A3, COA7, UBXN8, PCGF1, PGLS, TMEM117, MIR155, NAGLU,
LOC388553, CFAP298, RPUSD1, CHAC1, KHDRBS2, GPRASP1, LOC100288974, ZNF16, JPH1, BACE2, WBP4, NUBP2, MRI1, MCOLN3, TWF1, INHBB, ALS2CL, SRGAP1, COL6A4P1, PIGG, NEURL4, MAN2C1, NEK10, EDN1, CPED1,
RANBP3L, DDIAS, SACS, RWDD4, MIGA2, LINC00612, ROPN1L, ZNF205, PMS1, ANO10, DEGS2, FAM117B, ERBB3, MCTP1, THAP8, TECPR1, MDS2, LAMA5, ZNF76, SUGT1P1, MIR4258, MIR1184-3, UBR5, TUBD1, TCP11,
SNX30, CLNK, SS18L1, ZFP69, BLTP2, AMN, DSTN, MTMR2, RUNDC3B, HLCS, PRRG4, BEND3, RASGRP2, SNORD36B, TMEFF2, KDM8, CCDC169-SOHLH2, SPINT2, RWDD3, CCNJ, LYPD6B, MIR3936HG, RCAN1, COQ6, STRIP2,
PAICS, SLC7A8, PLAA, MAT2A, BSDC1, KDM4C, BAMBI, JDP2, LOC286190, HNRNPUL2-BSCL2, KCNH1, CFAP92, SF3B4, ZSWIM4, ELOVL4, NOP53, PTGFRN, CDR2L, PPP2R3C, PRR16, SNORA84, MSL3B, LRRC70, HIP1R, DARS2,
FAM216A, FASN, MAFA, MBNL3, ATF4, NT5C3A, HPCAL4, TVP23C-CDRT4, ZNF582, SLC10A4, POC1A, AGRN, CTC1, KLF12, NSMCE1, ANKRD44, CASP9, MIR17HG, FAM229B, PPOX, ARHGAP17, CEP19, OSGIN1, CADPS2, ZDHHC16,
LOC100505854, KCNAB2, FUT2BP, CENPS-CORT, DYNC2I1, VCAN, MRPL55, PATJ, SIAH1, ANO6, LOC145216, LOC100506368, ATP5PB, BID, BCO2, TDG, SLC16A5, SLC9A3-OT1, ZNF711, SASH1, PARP16, MSANTD2, ACTA2, HDAC11, FIZ1,
RPL23AP53, CCT6A2P, F5, PEX7, INTU, UBE2Q2, DOK4, KCMF1, PEX11G, TRIM45, IMMT, BEX4, LPP-AS2, DNAH10, LOC283194, SLC25A24, DNAJC4, GPRASP3, ZCWPW1, CTNNBIP1, DDX19A, MAMLD1, ZNG1E, MIR3189, CCDC124,
ABCE1, SPATA6, UROD, RLN1, TTC19, KCND2, WWC1, COL24A1, OR6X1, BACH2, TLE6, LOC643770, SNORD35B, TUBGCP6, CHMP4C, ZNF77, AKAP1, IDO1, SERPINI1, SCCPDH, NME6, SNORD44, MIR3939, RIPPLY2, FZR1,
FABP5P3, BEX3, MAPK8IP1, ZNF844, CHCHD5, CARD8, ESPN, PQBP1, MIF4GD, ANKRD63, EEPD1, LOC100286793, DNAI7, ZBTB44, MRPS23, CDH1, LOC728392, C11orf68, TMEM143, EEF1AKMT2, TMEM91, THAP4, TMEM170A, RAB15, CFTR,
NUP42, SNORD18A, ZNF229, RPL23AP7, PITPNC1, LOC100507373, ADGRG6, RRAD, MTOR, FAN1, LOC100133612, RASSF10, ZNF717, DSP, TMA7, TVP23C, ENTR1, SAMD9L, TMEM240, LINC01138, PPP1R9B, NUDT2, ZC3H18, IFT70A, VAMP5,
RYBP, PPAN, SHPRH, SNTB2, LOC100128292, SLC26A6, HERPUD1, TTLL13, TTI2, DDX59, PAH, ZCCHC7, GLYCTK, ZNF584, LOC100287482, PCDHGA1, PHIP, LOC100506385, STEAP2, DHX57, ZNF101, HPGD, NICN1, CNPY2, YY1AP1,
LAPTM4B, LOC286367, PRDX5, XRCC3, CEACAM21, POLH, CLIC6, ADCY1, SOWAHA, C21orf91, ZNF774, KANK1, ELP6, GZMH, MIR611, BST1, ACOT7, WDR73, COX15, H6PD, FNDC4, WDR62, MFSD1, SNORD26, EFHD1,
CHN1, SLFN5, IVL, NMRAL1, ABAT, RBKS, DNM1, MARK1, STX10, NECTIN1, KDM5B, MIR3613, LOC100506409, CILK1, SUGT1, JTB, STMN3, BORCS8-MEF2B, STK35, DENND6B, STXBP5, LOC100287944, LILRB1, ZNF461, SAP30BP,
TMEM147, AOX1, PMS2P5, SCP2, CD83, CFAP161, EMC4, HEXIM2, NIF3L1, ABCD1, S100A6, SPIN1, RPS10, STYK1, UAP1L1, CSF2RA, NUP153, PRR18, GOLT1A, MIR1248, LDLRAD3, VAT1L, UBXN11, LRRC75A, LRRC32,
INTS6L, CRACR2B, RHOV, TOMM70, SNORA9, ZNF658, CACNG4, SH2D3C, DYNLT2, MKS1, B3GLCT, SH2D5, CLDN11, OGDH, AGAP1, TPGS2, CCDC142, SELENOO, MIR1260B, ROMO1, KATNAL1, INTS4P1, SNX5, TECPR2, PNPLA4,
MEST, LOC100507421, PHYKPL, ADAT3, SLC5A3, ZNF484, LRRC61, CDK5R1, OTUD1, SUSD4, LRFN4, EMC3, DLAT, KCTD5, RTTN, ZNHIT1, ARHGAP21, MATR3, ELP2, ZNF284, TMEM128, ACAT2, LOC100133445, ARMC2, EGFEM1P,
AXDND1, SYVN1, CHST9, MCF2L, MGAT4A, SNRPD3, MYH7B, STUB1, ERMAP, ST7-AS1, PCBP4, TLR7, RUFY1, KIAA1586, NOL4, CRIP3, PCSK7, AHI1, KLHL27, SLC10A3, DRC11, HCN2, CYB5B, RAB3B, NEIL2,
IQUB, ZNF322, EXTL2, LOC338739, SNORA64, ALS2, PI4KB, ARHGAP23, RNF157, NCAPH2, PRPS2, TCN2, TESPA1, SAP30, OXLD1, SLC9A7P1, CXCL3, NDUFA11, CCDC136, KIF19, DPP3, PMPCA, MPZL3, TMEM273, SNTB1,
IRAG2, SNORD88C, DPH6, DDX11L2, LRRC14B, BCL2L1, KIF5A, ORMDL1, PELO, TTPA, ACOT1, EMSY, SLK, MST1, PLA2G15, GARIN5A, KATNA1, SPA17, PIK3CD, ZNF585A, ARG2, KCNH4, MPP1, TRMT61A, ZNF204P,
NXPH4, DERA, MAD1L1, SNRPG, MRPL49, TMEM169, TMEM250, JAG1, FOXRED2, CAMSAP1, PCIF1, PMFBP1, EIF4A2, SNORA71D, PADI2, YIF1A, ZNF605, UBE2I, PCDHGB2, MLST8, DRAP1, RUNDC1, LOC654342, SUZ12, MRPL27,
SLC25A14, SNORA80B, DECR1, ZNF528, NUMA1, LYPD5, ZMYM1, RABAC1, MAP3K4, MRPL28, ZNG1C, LOC100499466, ACE, RNF182, CCDC122, ABCA12, TMEM74, PLCL1, AMOTL2, NAT14, LOC100128071, SAP130, GYS1, GALNS, CDCA2,
ZBTB45, ASAH2B, CD226, REEP6, DCAF13, TIMM13, MEX3D, CRYZ, ENO4, CGREF1, DOCK5, MRPS12, KLC2, QARS, PRKAR1B, MPPED1, SLC9A5, ALKBH5, TRPA1, LOC100294362, CDK2AP1, PDK4, CUTC, WASH2P, CEP63,
H2BC4, MED29, SMAD3, DNASE1L1, CNKSR3, PLXNC1, RAB19, GAA, GSTO2, KRABD3, LOC595101, LOC648809, LIPT2, CSRP2, FIS1, POLR2J, GGT7, NRXN3, MIR4469, CFAP53, USP4, MT3, ZNF532, TGIF1, NEO1,
TRIM2, CDK11A, BRD9, FANCB, MYO6, KCNK6, ZNF428, ALX3, GABPB2, CFAP77, DTNA, SNORA14B, PACSIN1, PLEKHH1, ATXN7L1, NTRK3, PORCN, MIR4505, CA12, AVPI1, RPPH1, REL-DT, RAMAC, SIX3, COL25A1,
EML5, SPEF2, FRAS1, LOC375196, BEX2, PES1, RRP7A, ICA1L, ZNF41, SNORA71E, KIAA1958, MT1DP, MIOS, TTC9, LOC100132077, LOC100130231, LENG9, DISP1, LINC00102, ALDH16A1, MNX1, LINC02381, ZDBF2, SMO, NAALAD2,
ZNF747, TRMU, PDE7A, IQSEC1, VEGFC, ZNF132, SNORA61, ADAM23, MIR4787, MAPK6, FBXL15, TMED1, XKR4, FPGT, GALNT3, ACOX1, CADM4, UBE2B, VPS4B, KIR3DX1, MAF1, FGFR4, SNORD80, CCDC110, PASK,
ARHGAP31, VTRNA1-1, SNRPC, ZNF559-ZNF177, RNF40, SLFN12L, CTDSPL2, SEMA6C, LOC145474, PPP1R42, CLCN6, MROCKI, SNORA21, MIS18A, NUDT16L1, MASTL, BTBD9, FBXO45, LRRCC1, MZT2B, TM2D1, GIPC2, RESF1, CASKIN1, SNX3,
PDE7B, CDCA3, FHIT, BTBD6, NOXA1, PLEKHA2, TTC8, LOC654433, PCP4L1, SCNM1, LOC647323, GNB1L, AVL9, CINP, CENPO, TARBP1, CEP68, MYB, FCRL4, KPTN, ZNF829, NUBP1, TSACC, ANKRD13D, PLEKHM1P1,
IFT27, PYGO2, RRP9, CLDN7, MFSD2B, USP11, TSPYL3, BAZ1B, CHRNA1, DCBLD1, STKLD1, ULBP1, PLEKHH2, LLGL2, CD2BP2, AOAH, EMP2, BAG2, SBDSP1, ADGRV1, KIAA0319L, CFAP65, TP53INP1, STPG2, CHSY3,
LINC00115, CCDC85B, ZFP1, CORO7, ZBTB20, RIMS3, RCN3, P3H4, ZFYVE9, VTI1A, CDON, ID1, NFIA, ZNF561, TTLL6, FSD1L, KCNMB4, POM121, ADAMTS7, DEPDC7, TMEM98, LOC100132352, EPHA1, ZNF610, CLTCL1,
PLK2, AMACR, PRDM10, SEC23B, LOC100129858, GP1BB, MTA3, RICTOR, RAD21-AS1, CBX5, FYTTD1, IL18, MAU2, URGCP-MRPS24, GSDMD, PDAP1, ALDOC, AMDHD2, BZW2, ZNF890P, ASB13, ZNF518A, SARS2, LOC100134713, DENND1B,
GALNT6, PKDCC, GGA3, LOC730227, MLKL, RCBTB2, NAPEPLD, TPRG1L, CUL2, LINC00954, ARHGAP6, VTRNA1-2, FPGT-TNNI3K, MIR3665, MTHFSD, RAPGEF3, RNF20, SETMAR, MISO1, MB21D2, TPRA1, ZNF155, C18orf54, ARSJ, MIRLET7I,
MIR4754, COMMD4, ZNF625, ITGA6, CYB5D2, ENOX1, BATF2, MIR4638, NDUFB3, ACTL10, LOC100131234, GLDC, ARMC9, NOVA2, GCAT, SNORD24, MARCHF8, VPS37C, SMIM19, ZNF570, FAM184B, SNORD1A, SMURF2, MMP28, WNT3,
MIR9-2, ERBB2, MAP2K7, PDE1B, PTGER4, CIDEB, ARHGAP11A, NACA, SGCB, ZNF639, SH3GLB1, ENPP1, NFU1, IGBP1, RORB, ADARB1, TRAPPC13, ALOX15P1, KLHL18, IRF6, HS3ST6, DLEC1, NHLRC4, ABI3, MED1,
GRWD1, SLC29A4, LOC81691, PTGR2, BMP2K, GNRHR2, LGR4, H1-1, SSR4, VASH1, HECTD2, ME1, ANXA2R, DYNC2H1, C7orf25, PPM1B, SMAD2, LGALS2, ASXL1, MYBPC2, DTYMK, AAMDC, BSG, DISP3, SYT1,
TULP3, CFAP97, GXYLT2, SLC18B1, GAB1, ARSA, GALNTL6, ABCA2, C12orf42, BAHD1, LOC646762, NFAM1, FAM222A, UPF2, TBC1D14, SOX11, SLC38A12, LOC643837, PSRC1, ZNF365, PYCR1, PTPN6, SNORD73A, OTULINL, HNRNPUL2,
ZNF252P, RNF181, MAN2A1, ANGPTL2, PPP1R36, ZFAND3, OTULIN, AAK1, TTC38, ARPC4, GSDMB, CFAP251, PWWP2B, ZNF571, ISM2, TNFAIP1, BCL7A, KLF3-AS1, PCDH9, PAOX, RHOD, CALCRL, ZMYND10, KIAA0753, P2RY1,
COPG2, TRIM28, ADH5, LOC340544, LOC283143, ATP6V0A1, PKN1, SEPTIN10, VPS33B, NOMO2, TCTN1, DNAJC6, TNS2, MT1X, LOC375190, ALDH1A3, UBE2V2, IMPDH1, LOC100302650, MT1F, ZNF709, SMIM13, NACA4P, SPN, CORO1B,
CTSL, PHC1, MRRF, SEMA4F, SNAI2, MED16, SBF2, GTF2IRD1, IFT172, ZNF510, ZNF587, PCDHGA10, RAB18, ZNF660, ELAPOR2, PSMD13, NIPSNAP3A, NAP1L4, MIR760, PRICKLE2, ARMH1, TOR1AIP1, APEH, SHANK3, FCSK,
MYNN, BCAS3, LOC729178, LOC283481, MIR423, SNORD43, KREMEN2, CCDC180, DDX1, ZHX1-C8orf76, ALDH5A1, KIAA0513, F2RL1, PTPRG, SEMA5B, PANX2, LOC100499177, AP3B2, CIBAR1-DT, CFAP410, H2AC8, ZNF626, CHST6, LINC00324, CCDC28A,
LINC00426, OGFR, C11orf71, ATAD3A, SCN3B, ZFTA, MAPK1, DNPH1, MRPS28, ELOVL5, UNC50, BRPF3, ZNF142, AP1G1, ZNF614, TMEM234, SMC1B, MIR20A, VAT1, E2F5, NTHL1, ERCC8, HLA-DPB2, ACO1, NFKB1,
SLAIN1, DENND5A, CCDC40, DPY19L1, GPT2, ANKRD27, SCNN1B, COMMD3-BMI1, PTER, UTS2B, RNF19B, CZIB, FLVCR2, TNFRSF18, MATN3, FRY, SPEN-AS1, CD3E, LOC100499484, SNORD38A, LAMC1, PAGR1, AREL1, ZNF382, CCDC13
